microRNA set: HNRNPH3
Species: Homo sapiens
Database: miEAA, NPInter precursor

microRNAs (5):
- hsa-mir-181c
- hsa-mir-150
- hsa-mir-107
- hsa-mir-181d
- hsa-mir-148b
